Organism: Homo sapiens
Source: miEAA, MNDR precursor

microRNAs (414):
hsa-mir-520b, hsa-mir-155, hsa-mir-100, hsa-mir-106a, hsa-mir-202, hsa-mir-340, hsa-mir-196b, hsa-mir-519d, hsa-mir-449b, hsa-mir-216b, hsa-mir-494, hsa-mir-320e, hsa-mir-522, hsa-mir-325, hsa-mir-421, hsa-mir-95, hsa-mir-500b, hsa-mir-593, hsa-mir-217, hsa-mir-632, hsa-mir-130a, hsa-mir-642b, hsa-mir-571, hsa-mir-499b, hsa-mir-215,
hsa-mir-708, hsa-mir-520f, hsa-mir-15b, hsa-mir-208b, hsa-mir-193b, hsa-mir-520g, hsa-mir-614, hsa-mir-432, hsa-mir-3148, hsa-mir-1290, hsa-mir-638, hsa-mir-378g, hsa-mir-544b, hsa-mir-142, hsa-mir-374b, hsa-mir-26b, hsa-mir-1246, hsa-mir-33a, hsa-mir-30b, hsa-mir-1229, hsa-mir-183, hsa-mir-3940, hsa-mir-499a, hsa-mir-637, hsa-mir-378b,
hsa-mir-382, hsa-mir-455, hsa-mir-136, hsa-mir-624, hsa-mir-216a, hsa-mir-525, hsa-mir-519b, hsa-mir-519e, hsa-mir-650, hsa-mir-518b, hsa-mir-29c, hsa-mir-125a, hsa-mir-942, hsa-mir-147a, hsa-mir-185, hsa-mir-603, hsa-mir-301a, hsa-mir-611, hsa-mir-1266, hsa-mir-492, hsa-mir-30d, hsa-mir-498, hsa-mir-454, hsa-mir-1245b, hsa-mir-143,
hsa-mir-195, hsa-mir-3186, hsa-mir-1249, hsa-mir-663b, hsa-mir-187, hsa-mir-449c, hsa-mir-617, hsa-let-7e, hsa-mir-493, hsa-mir-204, hsa-mir-507, hsa-mir-378a, hsa-mir-1297, hsa-mir-17, hsa-mir-23b, hsa-mir-18a, hsa-mir-21, hsa-mir-15a, hsa-mir-331, hsa-mir-1287, hsa-mir-151a, hsa-mir-363, hsa-mir-342, hsa-mir-575, hsa-mir-944,
hsa-mir-504, hsa-mir-561, hsa-let-7i, hsa-mir-518f, hsa-mir-1256, hsa-mir-487a, hsa-mir-133b, hsa-mir-744, hsa-mir-520e, hsa-mir-583, hsa-mir-130b, hsa-mir-10b, hsa-mir-572, hsa-mir-873, hsa-mir-513c, hsa-mir-182, hsa-mir-377, hsa-mir-197, hsa-mir-302e, hsa-mir-1202, hsa-let-7d, hsa-mir-383, hsa-mir-324, hsa-mir-378c, hsa-mir-718,
hsa-mir-758, hsa-mir-641, hsa-mir-505, hsa-mir-595, hsa-mir-1299, hsa-mir-98, hsa-mir-214, hsa-mir-190b, hsa-mir-451b, hsa-mir-629, hsa-mir-648, hsa-mir-487b, hsa-mir-612, hsa-mir-633, hsa-mir-200b, hsa-mir-544a, hsa-mir-28, hsa-mir-1471, hsa-mir-27a, hsa-mir-193a, hsa-mir-450b, hsa-mir-186, hsa-mir-22, hsa-mir-135b, hsa-mir-154,
hsa-mir-452, hsa-mir-300, hsa-mir-210, hsa-mir-1227, hsa-mir-152, hsa-mir-302d, hsa-mir-199b, hsa-mir-328, hsa-mir-367, hsa-mir-635, hsa-mir-302a, hsa-mir-448, hsa-mir-302c, hsa-mir-410, hsa-mir-320a, hsa-mir-92b, hsa-let-7b, hsa-mir-627, hsa-mir-490, hsa-mir-489, hsa-mir-139, hsa-mir-372, hsa-mir-323b, hsa-mir-18b, hsa-mir-200c,
hsa-mir-34b, hsa-mir-767, hsa-mir-654, hsa-mir-148a, hsa-mir-365a, hsa-mir-584, hsa-mir-589, hsa-mir-542, hsa-mir-224, hsa-mir-96, hsa-mir-601, hsa-mir-1231, hsa-mir-93, hsa-mir-511, hsa-mir-938, hsa-mir-513b, hsa-mir-369, hsa-mir-298, hsa-mir-150, hsa-mir-520h, hsa-mir-34a, hsa-mir-299, hsa-mir-577, hsa-mir-548b, hsa-mir-874,
hsa-mir-1224, hsa-mir-1234, hsa-mir-564, hsa-mir-27b, hsa-mir-567, hsa-mir-361, hsa-mir-628, hsa-mir-765, hsa-mir-518c, hsa-mir-424, hsa-mir-610, hsa-mir-545, hsa-mir-671, hsa-mir-658, hsa-mir-526b, hsa-mir-23a, hsa-mir-181c, hsa-mir-1207, hsa-mir-107, hsa-mir-188, hsa-mir-599, hsa-mir-30e, hsa-mir-508, hsa-mir-760, hsa-mir-1245a,
hsa-mir-1915, hsa-mir-659, hsa-mir-449a, hsa-mir-711, hsa-mir-668, hsa-mir-619, hsa-mir-206, hsa-mir-140, hsa-mir-1322, hsa-mir-132, hsa-mir-381, hsa-mir-552, hsa-mir-592, hsa-mir-1909, hsa-mir-378h, hsa-mir-127, hsa-mir-652, hsa-mir-922, hsa-mir-517c, hsa-mir-296, hsa-mir-302b, hsa-mir-378f, hsa-mir-137, hsa-mir-330, hsa-mir-935,
hsa-mir-29a, hsa-mir-557, hsa-mir-145, hsa-mir-636, hsa-mir-608, hsa-mir-30a, hsa-mir-675, hsa-let-7g, hsa-mir-491, hsa-mir-134, hsa-mir-591, hsa-mir-346, hsa-mir-208a, hsa-mir-527, hsa-mir-506, hsa-mir-523, hsa-mir-3151, hsa-mir-483, hsa-mir-409, hsa-mir-1275, hsa-mir-378e, hsa-mir-144, hsa-mir-520d, hsa-mir-10a, hsa-mir-451a,
hsa-mir-376b, hsa-mir-222, hsa-mir-191, hsa-mir-574, hsa-mir-323a, hsa-mir-126, hsa-mir-769, hsa-mir-3163, hsa-mir-1286, hsa-mir-2355, hsa-mir-1827, hsa-mir-517a, hsa-mir-198, hsa-mir-520a, hsa-mir-532, hsa-mir-34c, hsa-mir-1323, hsa-mir-4306, hsa-mir-519c, hsa-mir-422a, hsa-mir-1228, hsa-mir-365b, hsa-mir-423, hsa-mir-370, hsa-mir-184,
hsa-mir-596, hsa-mir-339, hsa-mir-33b, hsa-mir-99b, hsa-mir-484, hsa-mir-660, hsa-mir-362, hsa-mir-302f, hsa-mir-431, hsa-mir-766, hsa-mir-223, hsa-mir-379, hsa-let-7c, hsa-mir-662, hsa-mir-190a, hsa-mir-2861, hsa-mir-211, hsa-mir-1258, hsa-mir-3196, hsa-mir-602, hsa-mir-429, hsa-mir-20b, hsa-mir-539, hsa-mir-147b, hsa-mir-502,
hsa-mir-625, hsa-mir-1271, hsa-mir-663a, hsa-mir-503, hsa-mir-32, hsa-mir-524, hsa-mir-1301, hsa-mir-642a, hsa-mir-885, hsa-mir-345, hsa-mir-488, hsa-mir-598, hsa-mir-485, hsa-mir-495, hsa-mir-647, hsa-mir-326, hsa-mir-605, hsa-mir-338, hsa-mir-181d, hsa-mir-146b, hsa-mir-25, hsa-mir-661, hsa-mir-657, hsa-mir-212, hsa-mir-31,
hsa-mir-148b, hsa-mir-149, hsa-mir-500a, hsa-mir-501, hsa-mir-146a, hsa-mir-337, hsa-mir-520c, hsa-mir-106b, hsa-mir-371a, hsa-mir-655, hsa-mir-1181, hsa-mir-590, hsa-mir-335, hsa-mir-411, hsa-mir-19a, hsa-mir-1273c, hsa-mir-518e, hsa-mir-384, hsa-mir-425, hsa-mir-1236, hsa-mir-582, hsa-mir-1303, hsa-mir-600, hsa-mir-551a, hsa-mir-200a,
hsa-mir-1247, hsa-mir-192, hsa-mir-297, hsa-mir-221, hsa-mir-1260a, hsa-mir-4257, hsa-mir-1305, hsa-mir-376c, hsa-mir-548c, hsa-mir-141, hsa-mir-99a, hsa-mir-1183, hsa-mir-1296, hsa-mir-373, hsa-mir-933, hsa-mir-569, hsa-mir-1293, hsa-mir-301b, hsa-mir-151b, hsa-mir-1180, hsa-mir-615, hsa-mir-646, hsa-mir-433, hsa-mir-570, hsa-mir-1179,
hsa-mir-621, hsa-mir-640, hsa-mir-20a, hsa-mir-374a, hsa-mir-122, hsa-mir-378i, hsa-mir-1469, hsa-mir-205, hsa-mir-510, hsa-mir-616, hsa-mir-622, hsa-mir-497, hsa-mir-2110, hsa-mir-630

microRNA set: Hand foot and mouth disease
